Gene set: Gene Expression (Transcription) R-HSA-74160
Species: Homo sapiens
Database: Enrichr library Reactome 2022
Set type: genes taking part in a curated pathway
Resource: https://reactome.org/download-data

Genes (1449):
AAAS, ABCA6, ABL1, ACTL6A, ACTL6B, AEBP2, AFF4, AGO1, AGO2, AGO3, AGO4, AGRP, AIFM2, AKT1, AKT2, AKT3, ALYREF, ANAPC1, ANAPC10, ANAPC11, ANAPC15, ANAPC16, ANAPC2, ANAPC4, ANAPC5,
ANAPC7, ANG, APAF1, APOE, AREG, ARID1A, ARID1B, ARID2, ARID3A, ARID4B, ARTN, ASH2L, ASZ1, ATAD2, ATM, ATP1B4, ATRIP, ATXN3, AURKA, AURKB, AXIN1, BANP, BARD1, BAX, BAZ1B,
BAZ2A, BBC3, BCDIN3D, BCL2L11, BCL2L14, BCL6, BDP1, BGLAP, BID, BIRC5, BLK, BLM, BMP2, BNIP3L, BRCA1, BRD1, BRD2, BRD7, BRF1, BRF2, BRIP1, BRPF3, BTG1, BTG2, CALM1,
CAMK2A, CAMK2B, CAMK2D, CAMK2G, CAMK4, CARM1, CASC3, CASP1, CASP10, CASP2, CASP6, CAV1, CAVIN1, CBFB, CBX2, CBX3, CBX4, CBX5, CBX6, CBX8, CCN2, CCNA1, CCNA2, CCNB1, CCNC,
CCND1, CCND2, CCND3, CCNE1, CCNE2, CCNG1, CCNG2, CCNH, CCNK, CCNT1, CCNT2, CDC16, CDC23, CDC25C, CDC26, CDC27, CDC40, CDC7, CDC73, CDK1, CDK12, CDK13, CDK2, CDK4, CDK5,
CDK5R1, CDK6, CDK7, CDK8, CDK9, CDKN1A, CDKN1B, CDKN2A, CDKN2B, CEBPB, CGB3, CHD3, CHD4, CHEK1, CHEK2, CHGA, CHTOP, CITED1, CITED2, CITED4, CLDN5, CNOT1, CNOT10, CNOT11, CNOT12,
CNOT2, CNOT3, CNOT4, CNOT6, CNOT6L, CNOT7, CNOT8, CNOT9, COL1A1, COL1A2, COLEC12, COMMD3-BMI1, COX14, COX16, COX18, COX19, COX20, COX4I1, COX5A, COX5B, COX6A1, COX6B1, COX6C, COX7A2L, COX7B,
COX7C, COX8A, CPAP, CPSF1, CPSF2, CPSF3, CPSF4, CPSF6, CPSF7, CR1, CRADD, CRCP, CREB1, CREBBP, CRH, CSF1R, CSF2, CSNK2A2, CSNK2B, CSTF1, CSTF2, CSTF2T, CSTF3, CTDP1, CTLA4,
CTNNB1, CTR9, CTSK, CTSL, CTSV, CUL1, CXXC1, CYCS, DAND5, DAXX, DDB2, DDIT3, DDIT4, DDX39A, DDX39B, DDX4, DDX56, DEK, DGCR8, DHX38, DICER1, DLL1, DLX5, DLX6, DMAP1,
DNA2, DNMT1, DNMT3A, DNMT3B, DNMT3L, DPEP2, DPEP3, DPY30, DROSHA, DYRK2, E2F1, E2F4, E2F5, E2F6, E2F7, E2F8, EAF1, EED, EGFR, EHMT1, EHMT2, EIF4A3, ELAC2, ELF2, ELL,
ELL2, ELL3, ELOA, ELOA2, ELOB, ELOC, ELOF1, EP300, EPC1, ERBB2, ERCC2, ERCC3, ERCC6, ESR1, ESR2, ESRRA, ESRRB, ESRRG, EXO1, EZH2, FANCC, FANCD2, FANCI, FASLG, FASN,
FBXO32, FBXW7, FIP1L1, FKBP5, FKBP6, FOS, FOXG1, FOXO1, FOXO3, FOXO4, FOXO6, FOXP3, FURIN, FYTTD1, FZR1, G6PC1, GAD1, GAD2, GADD45A, GAMT, GATA1, GATA2, GATA3, GATA4, GATAD2A,
GATAD2B, GATD3, GDNF, GLI2, GLI3, GLS2, GLYAT, GNPDA1, GP1BA, GPAM, GPRIN1, GPS2, GPX2, GRIA2, GRIN2A, GRIN2B, GSK3B, GSR, GTF2A1, GTF2A2, GTF2B, GTF2E1, GTF2E2, GTF2F1, GTF2F2,
GTF2H1, GTF2H2, GTF2H3, GTF2H4, GTF2H5, GTF3A, GTF3C1, GTF3C2, GTF3C3, GTF3C4, GTF3C5, GTF3C6, H2AB1, H2AC14, H2AC19, H2AC20, H2AC4, H2AC6, H2AC7, H2AJ, H2AX, H2AZ1, H2AZ2, H2BC1, H2BC11,
H2BC12, H2BC12L, H2BC13, H2BC14, H2BC15, H2BC17, H2BC21, H2BC26, H2BC3, H2BC4, H2BC5, H2BC9, H3-3B, H3C13, H3C7, H4C15, HAND2, HDAC1, HDAC10, HDAC11, HDAC2, HDAC3, HDAC4, HDAC5, HDAC6,
HDAC7, HDAC8, HDAC9, HENMT1, HEY1, HEY2, HIPK1, HIPK2, HIVEP3, HNF1A, HNF4G, HSP90AA1, HSPD1, HUS1, ICE1, ICE2, IFNG, IGFBP1, IGFBP3, IHH, IL2, IL2RA, IL3, IL6, ING3,
ING5, INS, INTS1, INTS10, INTS11, INTS12, INTS13, INTS14, INTS2, INTS3, INTS4, INTS5, INTS6, INTS7, INTS8, INTS9, IPO8, IRAK1, ITCH, ITGA2B, ITGA4, ITGA5, ITGAL, ITGBL1, IWS1,
JAG1, JARID2, JMY, JUN, KAT2A, KAT2B, KAT5, KAT6A, KCTD1, KCTD15, KCTD6, KDM5B, KIT, KLF4, KMT2A, KMT2B, KMT2C, KMT2D, KMT2E, KMT5A, KRABD3, KRABD4, KRABD5, L3MBTL1, L3MBTL2,
LAMTOR1, LAMTOR2, LAMTOR3, LAMTOR4, LAMTOR5, LBR, LDB2, LEF1, LEO1, LGALS3, LIFR, LMO1, LMO2, LRPPRC, LSM10, LSM11, LUZP4, MAEL, MAF, MAGOH, MAGOHB, MAML1, MAML2, MAML3, MAMLD1,
MAP2K6, MAP4K2, MAPK1, MAPK11, MAPK14, MAPK3, MAPKAP1, MAPKAPK5, MAX, MBD4, MDC1, MDM2, MDM4, MEAF6, MECP2, MED10, MED12, MED13, MED14, MED15, MED16, MED17, MED20, MED23, MED24,
MED25, MED26, MED27, MED30, MED31, MED4, MED6, MED7, MED8, MEF2C, MEN1, MGA, MLH1, MLLT1, MLLT3, MLST8, MMP13, MNAT1, MOBP, MOV10, MOV10L1, MPZ, MRE11, MSH2, MSTN,
MSX2, MTA1, MTA2, MTA3, MTERF1, MTF2, MTOR, MYB, MYBBP1A, MYBL1, MYBL2, MYC, MYL9, MYO1E, NABP1, NABP2, NCBP1, NCBP2, NCOR1, NCOR2, NDC1, NDRG1, NEDD4L, NELFA, NELFB,
NELFCD, NELFE, NFATC2, NFE2, NFIA, NFIB, NFIX, NFKB1, NFYA, NFYB, NFYC, NKX2-5, NKX3-2, NLRC4, NOC2L, NOP2, NOTCH1, NOTCH2, NOTCH3, NOTCH4, NPM1, NPPA, NPY, NR0B1, NR0B2,
NR1D1, NR1D2, NR1H2, NR1H3, NR1H4, NR1I2, NR1I3, NR2C1, NR2C2, NR2C2AP, NR2E1, NR2E3, NR2F1, NR2F6, NR3C1, NR3C2, NR4A1, NR4A2, NR4A3, NR5A1, NR5A2, NR6A1, NRAS, NRBF2, NRBP1,
NUAK1, NUDT21, NUP107, NUP133, NUP153, NUP155, NUP160, NUP188, NUP205, NUP210, NUP214, NUP35, NUP37, NUP42, NUP43, NUP50, NUP54, NUP58, NUP62, NUP85, NUP88, NUP93, NUP98, OCLN, OPRK1,
OPRM1, PABPN1, PAF1, PAPOLA, PARP1, PAX5, PBRM1, PCBP4, PCF11, PCGF2, PCGF5, PCGF6, PCK1, PCNA, PDPK1, PDZD2, PERP, PF4, PGR, PHAX, PHC1, PHC2, PHC3, PHF1, PHF19,
PHF20, PIDD1, PINK1, PIP4K2A, PIP4K2B, PIP4K2C, PIP4P1, PITX2, PIWIL1, PIWIL2, PIWIL4, PLAGL1, PLD6, PLK2, PLK3, PLXNA4, PMAIP1, PML, PMS2, POLDIP3, POLR1A, POLR1B, POLR1D, POLR1E, POLR1F,
POLR1G, POLR1H, POLR2A, POLR2B, POLR2C, POLR2D, POLR2E, POLR2F, POLR2G, POLR2H, POLR2I, POLR2J, POLR2K, POLR2L, POLR3A, POLR3B, POLR3C, POLR3D, POLR3E, POLR3F, POLR3G, POLR3GL, POLR3H, POLR3K, POLRMT,
POM121, POM121C, POMC, POTEF, POU2F1, POU2F2, POU4F1, POU4F2, PPARA, PPARD, PPARG, PPARGC1A, PPARGC1B, PPM1A, PPM1D, PPP1R13B, PPP1R13L, PPP2CA, PPP2CB, PPP2R1A, PPP2R1B, PPP2R5C, PRDM1, PRDM7, PRDX1,
PRDX2, PRDX5, PRELID1, PRELID3A, PRKAA1, PRKAA2, PRKAB1, PRKAB2, PRKAG1, PRKAG2, PRKAG3, PRKCA, PRKCB, PRKCQ, PRKRA, PRMT1, PRMT5, PRMT6, PRR5, PSMA1, PSMA2, PSMA3, PSMA4, PSMA5, PSMA6,
PSMA7, PSMA8, PSMB1, PSMB10, PSMB11, PSMB2, PSMB3, PSMB4, PSMB5, PSMB6, PSMB7, PSMB8, PSMB9, PSMC1, PSMC2, PSMC3, PSMC4, PSMC5, PSMC6, PSMD10, PSMD11, PSMD12, PSMD13, PSMD14, PSMD2,
PSMD3, PSMD4, PSMD5, PSMD6, PSMD7, PSMD8, PSMD9, PSME1, PSME2, PSME3, PSME4, PSMF1, PTEN, PTPN1, PTPN11, PTPN4, PVALB, RABGGTA, RABGGTB, RAD17, RAD50, RAD51, RAD51D, RAD9A, RAD9B,
RAN, RANBP2, RARA, RARB, RARG, RB1, RBBP4, RBBP5, RBBP7, RBBP8, RBFOX1, RBL1, RBL2, RBM14-RBM4, RBM8A, RBPJ, RBX1, RELA, RETN, REXO2, RFC2, RFC3, RFC4, RFC5, RFFL,
RGCC, RHEB, RHNO1, RICTOR, RING1, RMI1, RMI2, RNASE7, RNASEH2A, RNF111, RNF141, RNF2, RNF34, RNGTT, RNMT, RNPS1, RORA, RORB, RORC, RPA3, RPAP2, RPRD1A, RPRD1B, RPRD2, RPS27A,
RPTOR, RRAD, RRAGA, RRAGB, RRAGC, RRAGD, RRM2, RRM2B, RRN3, RRP8, RSPO3, RTF1, RUNX1, RUNX2, RUNX3, RXRA, RXRB, RXRG, RYBP, SAP130, SAP18, SAP30, SAP30BP, SAP30L, SARNP,
SATB2, SCMH1, SCO1, SCO2, SEC13, SEH1L, SEM1, SERPINA2, SERPINB13, SERPINE1, SESN1, SESN2, SESN3, SETD1A, SETD1B, SETD9, SF3B1, SGK1, SIN3A, SIN3B, SIRT1, SIRT3, SKI, SKIC8, SKIL,
SKP1, SKP2, SLBP, SLC2A3, SLC38A9, SLC6A4, SLU7, SMAD1, SMAD2, SMAD3, SMAD4, SMAD6, SMAD7, SMARCA2, SMARCA4, SMARCA5, SMARCB1, SMARCC1, SMARCC2, SMARCD1, SMARCD2, SMARCD3, SMARCE1, SMIM44, SMURF1,
SMURF2, SMYD2, SNAPC1, SNAPC2, SNAPC3, SNAPC4, SNAPC5, SNRPB, SNRPD3, SNRPE, SNRPF, SNRPG, SNW1, SOCS3, SOCS4, SOX2, SOX9, SP7, SPI1, SRC, SREBF1, SRRM1, SRRT, SRSF1, SRSF11,
SRSF2, SRSF3, SRSF4, SRSF5, SRSF6, SRSF7, SRSF9, SSB, SSRP1, SST, SSU72, STAT1, STEAP3, STK11, STUB1, SUDS3, SUMO1, SUPT16H, SUPT4H1, SUPT5H, SUPT6H, SURF1, SUV39H1, SUZ12, SYMPK,
TACO1, TAF1, TAF10, TAF11, TAF12, TAF13, TAF15, TAF1A, TAF1B, TAF1C, TAF1D, TAF1L, TAF2, TAF3, TAF4, TAF5, TAF6, TAF7, TAF7L, TAF8, TAF9, TAF9B, TAL1, TARBP2, TBL1X,
TBL1XR1, TBP, TBX5, TCEA1, TCF12, TCF7, TCF7L1, TCF7L2, TDG, TDRD1, TDRD12, TDRD6, TDRD9, TDRKH, TEAD1, TEAD2, TEAD3, TEAD4, TET1, TET2, TET3, TFAM, TFAP2A, TFAP2B, TFAP2C,
TFAP2D, TFAP2E, TFB2M, TFDP1, TFDP2, TGFA, TGFB1, TGIF1, TGIF2, THBS1, THOC1, THOC2, THOC3, THOC5, THOC6, THOC7, THRA, THRB, TIGAR, TJP1, TMEM219, TNFRSF10A, TNFRSF10B, TNFRSF10C, TNFRSF10D,
TNFRSF18, TNRC6A, TNRC6B, TNRC6C, TOP3A, TOPBP1, TP53, TP53AIP1, TP53BP2, TP53I3, TP53INP1, TP53RK, TP63, TP73, TPR, TPX2, TRIAP1, TRIM28, TRIM33, TRIM63, TRPC3, TSC1, TSC2, TSN, TSNAX,
TTC5, TTF1, TWIST1, TWIST2, TXN2, TXNIP, TXNRD1, U2AF1, U2AF1L4, U2AF2, UBA52, UBB, UBC, UBE2C, UBE2D1, UBE2D3, UBE2E1, UBE2I, UBE2S, UBL4A, UBTF, UCMA, UHRF1, UPF3B, USP2,
USP7, USP9X, UXT, VDR, VEGFA, VENTX, WDR33, WDR5, WRN, WWOX, WWP1, WWTR1, XPO5, YAF2, YAP1, YBX1, YEATS4, YES1, YWHAB, YWHAE, YWHAG, YWHAH, YWHAQ, YWHAZ, YY1,
ZC3H11A, ZC3H8, ZFHX3, ZFP1, ZFP14, ZFP2, ZFP28, ZFP30, ZFP37, ZFP69, ZFP69B, ZFP90, ZFPM1, ZIK1, ZIM2, ZIM3, ZKSCAN1, ZKSCAN3, ZKSCAN4, ZKSCAN5, ZKSCAN7, ZKSCAN8, ZNF10, ZNF100, ZNF101,
ZNF112, ZNF114, ZNF12, ZNF124, ZNF133, ZNF135, ZNF136, ZNF138, ZNF14, ZNF140, ZNF143, ZNF154, ZNF155, ZNF157, ZNF160, ZNF169, ZNF17, ZNF175, ZNF18, ZNF180, ZNF184, ZNF189, ZNF19, ZNF195, ZNF197,
ZNF200, ZNF202, ZNF205, ZNF208, ZNF211, ZNF212, ZNF213, ZNF214, ZNF215, ZNF221, ZNF222, ZNF223, ZNF224, ZNF225, ZNF226, ZNF227, ZNF23, ZNF233, ZNF234, ZNF235, ZNF248, ZNF25, ZNF250, ZNF253, ZNF254,
ZNF256, ZNF257, ZNF26, ZNF263, ZNF266, ZNF267, ZNF268, ZNF273, ZNF274, ZNF28, ZNF282, ZNF285, ZNF286A, ZNF287, ZNF3, ZNF30, ZNF300, ZNF302, ZNF304, ZNF311, ZNF317, ZNF320, ZNF324, ZNF324B, ZNF331,
ZNF333, ZNF334, ZNF337, ZNF33A, ZNF33B, ZNF34, ZNF343, ZNF347, ZNF350, ZNF354A, ZNF354B, ZNF354C, ZNF37A, ZNF382, ZNF383, ZNF385A, ZNF394, ZNF398, ZNF41, ZNF415, ZNF416, ZNF417, ZNF418, ZNF419, ZNF420,
ZNF425, ZNF426, ZNF429, ZNF43, ZNF430, ZNF431, ZNF432, ZNF433, ZNF436, ZNF439, ZNF440, ZNF441, ZNF442, ZNF443, ZNF445, ZNF446, ZNF45, ZNF454, ZNF460, ZNF461, ZNF470, ZNF471, ZNF473, ZNF479, ZNF480,
ZNF483, ZNF484, ZNF485, ZNF486, ZNF490, ZNF492, ZNF493, ZNF496, ZNF500, ZNF506, ZNF510, ZNF514, ZNF517, ZNF519, ZNF521, ZNF528, ZNF529, ZNF530, ZNF540, ZNF543, ZNF544, ZNF546, ZNF547, ZNF548, ZNF549,
ZNF550, ZNF551, ZNF552, ZNF554, ZNF555, ZNF556, ZNF557, ZNF558, ZNF559, ZNF560, ZNF561, ZNF562, ZNF563, ZNF564, ZNF565, ZNF566, ZNF567, ZNF568, ZNF569, ZNF570, ZNF571, ZNF573, ZNF577, ZNF582, ZNF583,
ZNF584, ZNF585A, ZNF585B, ZNF586, ZNF587, ZNF589, ZNF595, ZNF596, ZNF597, ZNF599, ZNF600, ZNF605, ZNF606, ZNF607, ZNF610, ZNF611, ZNF613, ZNF614, ZNF615, ZNF616, ZNF619, ZNF620, ZNF621, ZNF624, ZNF625,
ZNF626, ZNF627, ZNF641, ZNF649, ZNF655, ZNF658, ZNF660, ZNF662, ZNF664, ZNF665, ZNF667, ZNF668, ZNF669, ZNF670, ZNF671, ZNF675, ZNF676, ZNF677, ZNF678, ZNF679, ZNF680, ZNF681, ZNF682, ZNF684, ZNF688,
ZNF689, ZNF691, ZNF692, ZNF696, ZNF697, ZNF699, ZNF70, ZNF700, ZNF701, ZNF703, ZNF704, ZNF705A, ZNF705D, ZNF705G, ZNF706, ZNF707, ZNF708, ZNF709, ZNF71, ZNF710, ZNF711, ZNF713, ZNF714, ZNF716, ZNF717,
ZNF718, ZNF721, ZNF724, ZNF726, ZNF727, ZNF729, ZNF730, ZNF732, ZNF735, ZNF736, ZNF737, ZNF738, ZNF74, ZNF740, ZNF746, ZNF747, ZNF749, ZNF750, ZNF75A, ZNF75D, ZNF761, ZNF764, ZNF77, ZNF770, ZNF771,
ZNF772, ZNF773, ZNF774, ZNF775, ZNF776, ZNF777, ZNF778, ZNF782, ZNF785, ZNF786, ZNF79, ZNF790, ZNF791, ZNF792, ZNF793, ZNF799, ZNF804B, ZNF839, ZNF860, ZNF875, ZNF92, ZNF99, ZSCAN25, ZSCAN32
